Organism: Homo sapiens
Source: Harmonizome dataset Pathway Commons Protein-Protein Interactions
Set type: interacting protein
Association: protein-protein associations from low-throughput or high-throughput protein-protein interaction data
Measurement: association by data aggregation

Genes (106):
A2M, ANKRD26, ATP5F1A, BMI1, BUB1, BUB1B, CAD, CARM1, CBX2, CBX4, CCDC158, CCNB1, CCNB2, CCT8, CDK1, CENPF, CLASP1, CPSF6, CSNK2A1, CSNK2A2, CSNK2B, CUL1, DCAF6, DHX9, DIS3L2,
DNAJB1, EEF1A1, ESPL1, FANCA, FASN, FLNC, FUS, GOLGA4, GTF2I, H1-3, H2AC4, H2BC7, H4C6, HLA-DPA1, HLA-DPB1, HLA-DQA1, HLA-DQA2, HLA-DQB1, HLA-DQB2, HLA-DRA, HLA-DRB1, HLA-DRB3, HLA-DRB4, HLA-DRB5, HNRNPA3,
HNRNPAB, HNRNPCL1, HNRNPK, HNRNPL, HNRNPR, HSP90AB1, HSPA5, KDM3A, KRT5, KRT6C, MAP1A, MAPK1, MYCBP2, MYL12A, NDC80, NONO, NPM1, NUF2, PARP1, PARP12, PHC2, PLK1, PLS3, PPP1CA, PRC1,
PSMD2, PSME3, RNF2, RNF213, RPL12, RPL13A, RPL24, RPL3, RPLP0, RPSA, S1PR5, SACS, SAFB, SEC24C, SEPTIN7, SKA1, SKP1, SNRPA, STAG2, SYNCRIP, TP63, TRAF4, TRANK1, TUBA1C, UACA,
UBC, UPF2, VCP, ZBTB4, ZKSCAN7, ZNF676

Gene set: CENPE
centromere protein E, 312kDa. Centrosome-associated protein E (CENPE) is a kinesin-like motor protein that accumulates in the G2 phase of the cell cycle. Unlike other centrosome-associated proteins, it is not present during interphase and first appears at the centromere region of chromosomes during prometaphase. This protein is required for stable spindle microtubule capture at kinetochores which is a necessary step in chromosome alignment during prometaphase. This protein also couples chromosome position to microtubule depolymerizing activity. Alternative splicing results in multiple transcript variants encoding distinct protein isoforms. [provided by RefSeq, Nov 2014] (NCBI Entrez Gene Database, 1062)
Link: http://www.ncbi.nlm.nih.gov/gene/1062
